# isolated sulfite oxidase deficiency

Organism: Danio rerio
Source: Alliance of Genome Resources disease annotations
Evidence codes: IEA electronic annotation

An inherited metabolic disorder characterized by increased sulfite in the urine with markedly decreased inorganic sulfate excretion and resulting in variable phenotypes ranging from severe early onset disease to late-onset, milder disease that has material basis in homozygous or compound heterozygous mutation in SUOX on 12q13.2.

Associated genes (1):
- suox (sulfite oxidase): implicated via orthology, IEA based on SUOX (Hsa)

Identifier: DOID:0111270
Synonyms: sulfite oxidase deficiency; sulfocysteinuria; SUOX-RELATED DISORDER
Parent terms: is a autosomal recessive disease; is a amino acid metabolic disorder
